Organism: Homo sapiens
Source: miEAA, MNDR precursor

microRNAs (8):
hsa-mir-106a hsa-mir-139 hsa-mir-149 hsa-mir-155 hsa-mir-202 hsa-mir-210 hsa-mir-330 hsa-mir-338

microRNA set: Follicular lymphoma
